Gene list: PPP1CC
Species: Homo sapiens
Database: Harmonizome dataset DEPOD Substrates of Phosphatases
Description: protein phosphatase 1, catalytic subunit, gamma isozyme. The protein encoded by this gene belongs to the protein phosphatase family, PP1 subfamily. PP1 is an ubiquitous serine/threonine phosphatase that regulates many cellular processes, including cell division. It is expressed in mammalian cells as three closely related isoforms, alpha, beta/delta and gamma, which have distinct localization patterns. This gene encodes the gamma isozyme. Alternatively spliced transcript variants encoding different isoforms have been found for this gene. [provided by RefSeq, Oct 2011] (NCBI Entrez Gene Database, 5501)
Link: http://www.koehn.embl.de/depod/showp.php?gene=PPP1CC
Set type: phosphatase
Association: substrate-phosphatase associations from curation of literature and protein informatics databases
Measurement: association by data aggregation

Genes (37):
- NOS3 (nitric oxide synthase 3)
- CAMK2A (calcium/calmodulin dependent protein kinase II alpha)
- PTK2 (protein tyrosine kinase 2)
- TNNI3 (troponin I3, cardiac type)
- RYR1 (ryanodine receptor 1)
- PRKD1 (protein kinase D1)
- MBP (myelin basic protein)
- MAPT (microtubule associated protein tau)
- GAD1 (glutamate decarboxylase 1)
- PRKCD (protein kinase C delta)
- AURKA (aurora kinase A)
- EIF2S1 (eukaryotic translation initiation factor 2 subunit alpha)
- AXIN1 (axin 1)
- AKT1 (AKT serine/threonine kinase 1)
- TNNT2 (troponin T2, cardiac type)
- TP53 (tumor protein p53)
- PTPN7 (protein tyrosine phosphatase non-receptor type 7)
- SMO (smoothened, frizzled class receptor)
- CDC25C (cell division cycle 25C)
- CAMK2G (calcium/calmodulin dependent protein kinase II gamma)
- POLD3 (DNA polymerase delta 3, accessory subunit)
- H3C1 (H3 clustered histone 1)
- RB1 (RB transcriptional corepressor 1)
- NCOR1 (nuclear receptor corepressor 1)
- H2AX (H2A.X variant histone)
- AHCYL1 (adenosylhomocysteinase like 1)
- ATM (ATM serine/threonine kinase)
- STK4 (serine/threonine kinase 4)
- CAD (carbamoyl-phosphate synthetase 2, aspartate transcarbamylase, and dihydroorotase)
- GAD2 (glutamate decarboxylase 2)
- CASP2 (caspase 2)
- STK3 (serine/threonine kinase 3)
- BAD (BCL2 associated agonist of cell death)
- IKZF1 (IKAROS family zinc finger 1)
- PRKCA (protein kinase C alpha)
- CEP250 (centrosomal protein 250)
- RAF1 (Raf-1 proto-oncogene, serine/threonine kinase)
